Gene list: HP_ABNORMAL_SMALL_INTESTINAL_MUCOSA_MORPHOLOGY
Species: Homo sapiens
Database: MSigDB 2026.2.Hs, Human Phenotype Ontology
Description: Abnormal small intestinal mucosa morphology. A structural anomaly of the mucous lining of the small intestine. []
Exact source: HP:0025129

Members (33):
SPINK5, SAR1B, WNT2B, LCT, NLRC4, MPI, MYO5B, ADAM17, SKIC2, SLC9A3, SYK, MCM6, STAT1, PCSK1, EPCAM, PTCRA, ALG3, FOXP3, DPYS, PERCC1, TOM1, NEUROG3, PMM2, UNC45A, STX3,
DEF6, ALG9, LRBA, SKIC3, CIITA, TBK1, IL2RA, DGAT1
